# HYDROCODONE

Organism: Homo sapiens
Source: DSigDB
Evidence: text mining of abstracts

Genes named with it (2):
- CYGB (cytoglobin): PMID 24944068, 20504256, 24836897, 21999760, 21332315, 24396053
- CYP2C8 (cytochrome P450 family 2 subfamily C member 8): PMID 24269714, 24944068, 20504256, 20504256, 24782142, 24836897
